Organism: Rattus norvegicus
Source: Rat Genome Database disease ontology annotations (part 1 of 2)
Evidence codes: ISO sequence orthology

Genes annotated directly (318):
- Serpinh1 (serpin family H member 1): ISO from ClinVar PMID:25741868
- Wdfy3: ISO from ClinVar PMID:25741868
- Cdkn2a: ISO from CTD PMID:24974848
- Pgm2: ISO from ClinVar PMID:25741868
- Flad1: ISO from ClinVar PMID:25741868
- Clcnkb: ISO from ClinVar PMID:25741868
- Cep83: ISO from ClinVar PMID:25741868
- Rtn2: ISO from ClinVar PMID:25741868
- Birc5: ameliorates, ISO PMID:31964418
- Fbln5: ISO from ClinVar PMID:25741868
- Trnt1: ISO from ClinVar PMID:28492532
- Dnmt1: ISO from ClinVar PMID:25741868
- Eif2b2: ISO from ClinVar PMID:25741868
- Wrn: ISO from ClinVar PMID:10069711
- Prf1: ISO from ClinVar PMID:28492532
- Fyb1: ISO from ClinVar PMID:25741868
- Thada: ISO from ClinVar PMID:25741868
- Manba: ISO from ClinVar PMID:28492532
- Nprl3: ISO from ClinVar PMID:25741868
- Pole: ISO from ClinVar PMID:25741868
- Atp2a1: ISO from ClinVar PMID:25741868
- Auh: ISO from ClinVar PMID:25741868
- Qars1: ISO from ClinVar PMID:16199547
- Hk1: ISO from ClinVar PMID:25741868
- Dchs1: ISO from ClinVar PMID:25741868
- Fat2 (FAT atypical cadherin 2): ISO from ClinVar PMID:28492532
- Myo3a: ISO from ClinVar PMID:24033266
- Washc5: ISO from ClinVar PMID:25741868
- Card9: ISO from ClinVar PMID:25741868
- Tap1: ISO from ClinVar PMID:24033266
- Rpn2: ISO from ClinVar PMID:25741868
- Tfg: ISO from ClinVar PMID:25741868
- Vhl: ISO from ClinVar PMID:17024664
- Grhl2: ISO from ClinVar PMID:24033266
- Mrps14: ISO from ClinVar PMID:28492532
- Aco2: ISO from ClinVar PMID:25741868
- Rasgrp2: ISO from ClinVar PMID:19064721
- Dysf: ISO from ClinVar PMID:18853459
- Ttn: ISO from ClinVar PMID:22335739
- Bsg: ISO from CTD PMID:36574092
- Trappc9 (trafficking protein particle complex subunit 9): ISO from ClinVar PMID:25741868
- Cyld: ISO from CTD PMID:24974848
- Kdm6a: ISO from ClinVar PMID:18414213
- Rsph4a: ISO from ClinVar PMID:25741868
- Speg: ISO from ClinVar PMID:25741868
- Spag1: ISO from ClinVar PMID:25741868
- Cntn6 (contactin 6): ISO from ClinVar PMID:25741868
- Pts (6-pyruvoyl-tetrahydropterin synthase): ISO from ClinVar PMID:28492532
- Cep290: ISO from ClinVar PMID:25741868
- Pdha1 (pyruvate dehydrogenase E1 subunit alpha 1): ISO from ClinVar PMID:25741868
- Setd2: ISO from ClinVar PMID:25741868
- Spast: ISO from ClinVar PMID:25741868
- Fancd2: ISO from ClinVar PMID:17576681
- Aldh7a1: ISO from ClinVar PMID:17576681
- Ltbp2: ISO from ClinVar PMID:28492532
- Nrxn1: ISO from ClinVar PMID:25741868
- Gpd1l: ISO from ClinVar PMID:25741868
- Hps1: ISO from ClinVar PMID:25741868
- Ryr2: ISO from ClinVar PMID:24033266
- Hepacam: ISO from ClinVar PMID:25741868
- Strc: ISO from ClinVar PMID:24033266
- Egf: ISO from ClinVar PMID:25741868
- Cubn: ISO from ClinVar PMID:25741868
- Irf2bp2: ISO from ClinVar PMID:25741868
- Nagpa: ISO from ClinVar PMID:25741868
- Cp: ISO from ClinVar PMID:25741868
- Adk (adenosine kinase): ISO from ClinVar PMID:28492532
- Cbs: ISO from ClinVar PMID:25741868
- C1qc: ISO from ClinVar PMID:25741868
- Mpzl2: ISO from ClinVar PMID:25741868
- Tnfaip3 (TNF alpha induced protein 3): ISO from ClinVar PMID:25741868
- Mfap5: ISO from ClinVar PMID:25741868
- Abca4: ISO from ClinVar PMID:15192030
- Cib2: ISO from ClinVar PMID:28492532
- Dmgdh: ISO from ClinVar PMID:25741868
- Slc6a9 (solute carrier family 6 member 9): ISO from ClinVar PMID:28492532
- Mefv: ISO from ClinVar PMID:25741868
- Dock2: ISO from ClinVar PMID:25741868
- Mocs1: ISO from ClinVar PMID:28492532
- Scarb1 (scavenger receptor class B, member 1): ISO from ClinVar PMID:25741868
- Adgrv1: ISO from ClinVar PMID:28492532
- Slc6a3: ISO from ClinVar PMID:28492532
- Pik3cd (phosphatidylinositol-4,5-bisphosphate 3-kinase, catalytic subunit delta): ISO from ClinVar PMID:25741868
- Eogt (EGF domain specific O-linked N-acetylglucosamine transferase): ISO from ClinVar PMID:25741868
- Lig1: ISO from ClinVar PMID:24033266
- Ccdc88c: ISO from ClinVar PMID:18414213
- Coasy: ISO from ClinVar PMID:25741868
- Xirp1: ISO from ClinVar PMID:25741868
- Lrp5 (LDL receptor related protein 5): ISO from ClinVar PMID:15024691
- Pdgfrb: ISO from ClinVar PMID:25741868
- Smarcal1: ISO from ClinVar PMID:25741868
- Echs1: ISO from ClinVar PMID:16199547
- Med23: ISO from ClinVar PMID:25741868
- Alas2: ISO from ClinVar PMID:25741868
- Hira: ISO from ClinVar PMID:25741868
- C3: ISO from ClinVar PMID:25741868
- Ubr4: ISO from ClinVar PMID:25741868
- Irf4: ISO from ClinVar PMID:25741868
- Tbxas1: ISO from ClinVar PMID:25741868
- Rab3gap2: ISO from ClinVar PMID:25741868
- Knl1: ISO from ClinVar PMID:25741868
- Cacna1h: ISO from ClinVar PMID:25741868
- Plaa: ISO from ClinVar PMID:28492532
- Cd101: ISO from ClinVar PMID:25741868
- Ankzf1: ISO from ClinVar PMID:28492532
- Lacc1: ISO from ClinVar PMID:25741868
- Ext1: ISO from ClinVar PMID:25741868
- Gsn: ISO from ClinVar PMID:25741868
- Notch3: ISO from ClinVar PMID:20038773
- Syt2: ISO from ClinVar PMID:25741868
- Atrn: ISO from ClinVar PMID:25741868
- Ercc6: ISO from ClinVar PMID:28492532
- Lamb2: ISO from ClinVar PMID:20556798
- Fasn: ISO from ClinVar PMID:25741868
- Mfn2: ISO from ClinVar PMID:16043786
- Homer2: ISO from ClinVar PMID:25741868
- Rpgrip1l: ISO from ClinVar PMID:18414213
- Tcof1: ISO from ClinVar PMID:25741868
- Mycbp2: ISO from ClinVar PMID:25741868
- Sptan1: ISO from ClinVar PMID:25741868
- Hbb-b1: ISO from ClinVar PMID:16020116
- Dhodh: ISO from ClinVar PMID:25741868
- Ap5z1: ISO from ClinVar PMID:25741868
- Rpgr: ISO from ClinVar PMID:24033266
- Atpaf2: ISO from ClinVar PMID:28492532
- Ogdh: ISO from ClinVar PMID:28492532
- Anxa11: ISO from ClinVar PMID:25741868
- Abcd4: ISO from ClinVar PMID:25741868
- Slc17a5: ISO from ClinVar PMID:25741868
- Vps13a: ISO from ClinVar PMID:25741868
- Fmn1: ISO from ClinVar PMID:25741868
- Ret: ISO from ClinVar PMID:25741868
- Cyb5a: ISO from ClinVar PMID:25741868
- Arid1a: ISO from ClinVar PMID:25741868
- Cpz: ISO from ClinVar PMID:25741868
- Taf1: ISO from ClinVar PMID:25741868
- Ctrc: ISO from ClinVar PMID:25741868
- Col9a3: ISO from ClinVar PMID:25741868
- Gnas (GNAS complex locus): ISO from ClinVar PMID:25741868
- Brd2: ISO from ClinVar PMID:28492532
- Polr3a: ISO from ClinVar PMID:25741868
- Nsmf: ISO from ClinVar PMID:25741868
- Stat3: ISO from ClinVar PMID:28492532
- Rars2: ISO from ClinVar PMID:25741868
- Pc: ISO from ClinVar PMID:25741868
- Dld: ISO from ClinVar PMID:25741868
- Atp13a4: ISO from ClinVar PMID:25741868
- Sik1: ISO from ClinVar PMID:25741868
- Serac1: ISO from ClinVar PMID:25741868
- Ift81: ISO from ClinVar PMID:25741868
- Otof: ISO from ClinVar PMID:24033266
- Clpb: ISO from ClinVar PMID:25741868
- Gpt2: ISO from ClinVar PMID:25741868
- Palb2: ISO from ClinVar PMID:17200668
- Syne1: ISO from ClinVar PMID:25741868
- Pbrm1: ISO from ClinVar; ISO from CTD PMID:24974848
- Dnah11: ISO from ClinVar PMID:24033266
- Cep164: ISO from ClinVar PMID:25741868
- Kcnj5: ISO from ClinVar PMID:25741868
- Depdc5: ISO from ClinVar PMID:25741868
- Uchl1: ISO from ClinVar PMID:25741868
- Vwf: ISO from ClinVar PMID:11057846
- Frem1: ISO from ClinVar PMID:25741868
- Brca1: ISO from ClinVar PMID:1673748
- Slc39a7: ISO from ClinVar PMID:25741868
- Hibch: ISO from ClinVar PMID:25741868
- Lpin2: ISO from ClinVar PMID:25741868
- Cfap418: ISO from ClinVar PMID:28492532
- Birc2: ISO from ClinVar PMID:25741868 | ameliorates, ISO PMID:31964418
- Lrp6 (LDL receptor related protein 6): ISO from ClinVar PMID:25741868
- Pms2: ISO from ClinVar PMID:28492532
- Slc12a1: ISO from ClinVar PMID:25741868
- Casz1: ISO from ClinVar PMID:25741868
- Actg1: ISO from ClinVar PMID:24033266
- Nfatc1: ISO from ClinVar PMID:25741868
- Col6a3: ISO from ClinVar PMID:15689448
- Rb1: ISO from ClinVar PMID:25741868
- Clcn2: ISO from ClinVar PMID:25741868
- Whrn: ISO from ClinVar PMID:28492532
- Cpt2: ISO from ClinVar PMID:10090476
- Pomt1: ISO from ClinVar PMID:18414213
- Tinf2: ISO from ClinVar PMID:16199547
- Aco1: ISO from ClinVar PMID:25741868
- Col4a5: ISO from ClinVar PMID:10094548
- Pign: ISO from ClinVar PMID:25741868
- Prkn: ISO from ClinVar PMID:25741868
- Cpt1a: ISO from ClinVar PMID:25741868
- Cdc14a: ISO from ClinVar PMID:24033266
- Hr: ISO from ClinVar PMID:25741868
- Tpi1: ISO from ClinVar PMID:25741868
- Tp53: ISO from CTD PMID:24974848
- Ift140: ISO from ClinVar PMID:28492532
- Itga7: ISO from ClinVar PMID:24033266
- Col9a2 (collagen type IX alpha 2 chain): ISO from ClinVar PMID:25741868
- Lztr1: ISO from ClinVar PMID:17576681
- Kl: ISO from ClinVar PMID:25741868
- Mttp: ISO from ClinVar PMID:25741868
- Mtmr2: ISO from ClinVar PMID:17576681
- Col4a1: ISO from ClinVar PMID:25741868
- Card14: ISO from ClinVar PMID:25741868
- Vps13b: ISO from ClinVar PMID:16648375
- Pnpla2: ISO from ClinVar PMID:25741868
- Cog2: ISO from ClinVar PMID:25741868
- Kif1c: ISO from ClinVar PMID:25741868
- Neo1: ISO from ClinVar PMID:25741868
- Nlrp1a: ISO from ClinVar PMID:25741868
- Wnk4: ISO from ClinVar PMID:25741868
- Fbn2: ISO from ClinVar PMID:18414213
- Dnajc21: ISO from ClinVar PMID:25741868
- Rnaseh2c (ribonuclease H2, subunit C): ISO from ClinVar PMID:25500883
- Nfkb2: ISO from ClinVar PMID:24033266
- Slc52a3: ISO from ClinVar PMID:25741868
- Rnaseh2b: ISO from ClinVar PMID:25741868
- C2cd3: ISO from ClinVar PMID:25741868
- Col6a1: ISO from ClinVar PMID:25741868
- Cycs (cytochrome c, somatic): ISO from ClinVar PMID:25741868
- Ftcd: ISO from ClinVar PMID:25741868
- Txnrd2 (thioredoxin reductase 2): ISO from ClinVar PMID:16199547
- Map3k7: ISO from ClinVar PMID:28492532
- Cfap410: ISO from ClinVar PMID:25741868
- Tbx6: ISO from ClinVar PMID:28492532
- Naip6: ameliorates, ISO PMID:31964418
- Arsl: ISO from ClinVar PMID:25741868
- Drc4: ISO from ClinVar PMID:28492532
- Fig4 (FIG4 phosphoinositide 5-phosphatase): ISO from ClinVar PMID:25741868
- Mars1: ISO from ClinVar PMID:25741868
- Col12a1: ISO from ClinVar PMID:25741868
- Card11: ISO from ClinVar PMID:25741868
- Akt1: ISO from ClinVar PMID:17576681
- P3h1: ISO from ClinVar PMID:25741868
- Fgd4 (FYVE, RhoGEF and PH domain containing 4): ISO from ClinVar PMID:25741868
- Ehhadh: ISO from ClinVar PMID:25741868
- Col1a1: ISO from ClinVar PMID:16879195
- Usp9x: ISO from ClinVar PMID:25741868
- Plec: ISO from ClinVar PMID:25741868
- Tsc2: ISO from ClinVar PMID:25741868
- Utp4: ISO from ClinVar PMID:28492532
- Mvd (mevalonate diphosphate decarboxylase): ISO from ClinVar PMID:25741868
- Gaa: ISO from ClinVar PMID:11071489
- Jak3: ISO from ClinVar PMID:28492532
- Sos1: ISO from ClinVar PMID:10675333
- Ppib: ISO from ClinVar PMID:25741868
- Phyh: ISO from ClinVar PMID:14974078
- Aqp4: ISO PMID:20728226
- Pgap1: ISO from ClinVar PMID:25741868
- Wdr72: ISO from ClinVar PMID:25741868
- Coq8b: ISO from ClinVar PMID:25741868
- Agrn: ISO from ClinVar PMID:25741868
- Shroom3: ISO from ClinVar PMID:25741868
- Naa50: ISO from ClinVar PMID:25741868
- Col4a2: ISO from ClinVar PMID:25741868
- Dnmt3b (DNA methyltransferase 3 beta): susceptibility, ISO PMID:24260492
- Fkbp10: ISO from ClinVar PMID:25741868
- Cntn4: ISO from ClinVar PMID:25741868
- Acvrl1: ISO from ClinVar PMID:25741868
- Acot9: ISO from ClinVar PMID:25741868
- Vps45 (vacuolar protein sorting 45 homolog): ISO from ClinVar PMID:25741868
- Sp110: ISO from ClinVar PMID:25741868
- Chd1l: ISO from ClinVar PMID:28492532
- Kat6a: ISO from ClinVar PMID:25741868
- Sord: ISO from ClinVar PMID:25741868
- Ptgs1: ISO from ClinVar PMID:25741868
- Nod2: ISO from ClinVar PMID:25741868
- Vcp: ISO from ClinVar PMID:25741868
- Dicer1: ISO from ClinVar PMID:28492532
- Col6a2: ISO from ClinVar PMID:12840783
- Timm50: ISO from ClinVar PMID:28492532
- Uba1: ISO from ClinVar PMID:25741868
- Stil: ISO from ClinVar PMID:25741868
- Aars2: ISO from ClinVar PMID:28492532
- Xpc: ISO from ClinVar PMID:25741868
- Zfyve26: ISO from ClinVar PMID:25741868
- Zfyve27: ISO from ClinVar PMID:16826525
- Phgdh: ISO from ClinVar PMID:25741868
- Morc2: ISO from ClinVar PMID:25741868
- Il7r (interleukin 7 receptor): ISO from ClinVar PMID:25741868
- Ccdc50: ISO from ClinVar PMID:25741868
- Bap1: ISO from ClinVar; ISO from CTD PMID:24974848
- Pot1: ISO from ClinVar PMID:25741868
- Ctps1: ISO from ClinVar PMID:25741868
- Rev3l: ISO from ClinVar PMID:28492532
- Phka2 (phosphorylase kinase regulatory subunit alpha 2): ISO from ClinVar PMID:17689125
- Cep63: ISO from ClinVar PMID:18414213
- Dmxl2: ISO from ClinVar PMID:25741868
- Nbea: ISO from ClinVar PMID:25741868
- Fermt3: ISO from ClinVar PMID:25741868
- Kif11: ISO from ClinVar PMID:25741868
- Ctc1: ISO from ClinVar PMID:25741868
- Col4a4 (collagen type IV alpha 4 chain): ISO from ClinVar PMID:19675380
- Impg1: ISO from ClinVar PMID:28492532
- Lama5: ISO from ClinVar PMID:25741868
- Actn4: ISO from ClinVar PMID:25741868
- Lamc3: ISO from ClinVar PMID:25741868
- Wdr36: ISO from ClinVar PMID:25741868
- Taldo1: ISO from ClinVar PMID:25741868
- Piga: ISO from ClinVar PMID:10087994
- Pacs2: ISO from ClinVar PMID:25741868
- Dnajc13: ISO from ClinVar PMID:25741868
- Igsf10: ISO from ClinVar PMID:25741868
- Ikzf1: ISO from ClinVar PMID:25741868
- Fah: ISO from ClinVar PMID:11278491
- Cdh2: ISO from ClinVar PMID:25741868
- Adamts9: ISO from ClinVar PMID:28492532
- Nup205: ISO from ClinVar PMID:25741868
- B4galt7: ISO from ClinVar PMID:28492532
- Cacna1c: ISO from ClinVar PMID:25741868
- Dars2: ISO from ClinVar PMID:25741868
- Sec24d: ISO from ClinVar PMID:25741868
- Osbpl2: ISO from ClinVar PMID:24033266
- Trrap: ISO from ClinVar PMID:25741868
- Egln3 (egl-9 family hypoxia-inducible factor 3): ISO from ClinVar PMID:25741868
- Itpr1 (inositol 1,4,5-trisphosphate receptor, type 1): ISO from ClinVar PMID:25741868
- Krt13: ISO from ClinVar PMID:25741868
- Ndufv3: ISO from ClinVar PMID:24033266
- Prkg1: ISO from ClinVar PMID:25741868
- Nus1: ISO from ClinVar PMID:28492532
- Adamts10 (ADAM metallopeptidase with thrombospondin type 1 motif, 10): ISO from ClinVar PMID:25741868
- Lct: ISO from ClinVar PMID:25741868

Genes annotated directly: ISO from ClinVar (3771):
Ppp3ca, C3h9orf78, Ect2l, Hipk1, Pole2, Sf1, Ccdc9b, Tmem120b, Vps35l, Hkdc1, Atg2a, Setd4, Mark2, Tbl1xr1, Sdccag8, Ccdc34, Ttk, Trip12, Plekha5, Cwc27, Sumf2, Ruvbl1, Ift25, Acad9, Swt1,
Rad54l, Amz1, Fer, Myorg, Adamts2, Dip2b, Fam149b1, Lpp, Smarcad1, Krt2, Wdr33, Smu1, Sh3bp2, Tns2, Mccc1, Ubr1, Igf1r, Phldb1, Phka1, Papola, Serpini1, Nbeal1, Hapln3, Dennd6b, Prss16,
Tnfrsf25, Ubn2, Ttc28, Clec10a, Msl2, Hcls1, Pkd1, Srxn1, Ppwd1, Col1a2, Tcerg1, Tmprss7, Tmx4, Fam222a, Grm7, Pde11a, Qpct, Atp11a, Ppp2r5a, Papln, Mtor, Fam76a, Pla2g4f, Adgrl2, Ahctf1,
Erap1, Aars1, Kdm5b, Eif5b, Vma12, Ulk1, Il3ra, Mettl23, Gal3st2, Rnf220, Vsig1, Cpap, Exosc1, Ggps1, Fscn1, Tbc1d15, Scaf11, Pdcd11, Akap13, Ankmy2, Phc1, Myo15b, Lsp1, Vav3, Esrp1,
Trim69, Man1a1, Acap2, Papolg, Ascc3, Rimklb, Baz2a, Adat1, Cntn3, Astn1, Sox6, Atp23, Plekho2, Ctsz, Brd8, Cnot1, Phactr4, Trpv1, Npr1, Ttll5, Morc3, C2h5orf22, Acads, Arhgef28, Pfkfb3,
Aqr, Tmem237, Tfb1m, Nfatc2, Phc2, Ctnnal1, Fem1b, Smap2, Gldc, Stk38l, Cast, Parp8, Nolc1, Lig3, Cyp7a1, Ece1, Mus81, Cops8, Rere, Dhrs2, Tatdn2, Impa1, Rad21, Eif4g2, Dot1l,
Atxn7l3, Eef1d, Wnt5b, Nosip, Ranbp9, Pitpna, Sh2d3a, Abtb3, Nol9, Ndufa9, Safb, Arhgap6, Sbno2, Crhr2, Coq2, Kdm5d, Rnf20, Adamts20, Syt11, Fermt1, Fam186b, Irag1, Erbin, Tmem135, Hmgn2,
Stx17, Bmp5, Zfp280d, Atxn10, Slc47a1, Entpd5, Abca1, Sdk1, Tfr2, Atp9a, Rbm20, Sohlh1, Nrcam, Cacna1d, Tango6, Ebp, B4galt6, Clec2l, Lgals1, Tnk1, Usp38, Pphln1, C16h19orf44, Zfp75d, Plekhg2,
Myh9, Rab5c, Cntnap4, Ncapg, Rnf207, Stc2, Eif3f, Hgs, Cspp1, Marchf5, Slc35b4, Lypla2, Marchf6, Ppp1r3f, Spsb1, Kmt2c, Zfp688, Poted, Baat, Arhgef11, Abce1, Cxxc1, Celsr3, Prima1, Klrg2,
Slc1a1, Dyrk1a, Paox, Abcc12, Cse1l, Prss37, Anxa4, Ccdc152, Spmip3, Dusp15, Tjp3, Zfyve28, Zdhhc21, Prxl2c, Trib1, Ift46, Pitpnc1, Nckap1, Adap1, Exoc1, Zfp709, Scpep1, Rfx7, Slc9a5, Fgf5,
Slc6a18, Maf, Tubb1, Selenow, Mamdc2, Cyp51, Ankrd52, Sanbr, Med7, Arel1, Dmwd, Dlat, Or2l13, Rem2, Cd5, Pkn2, Csmd3, Sfxn1, Dync2h1, Fbxw10, Pth2r, Mcf2, Eml4, Smc5, Ccar1,
Stk36, Fyb2, Mvp, Jakmip1, Fam117a, Bin3, Tnc, Lrpprc, Arl8b, Spata21, Grin3a, Gbp2, Atad2, Laptm4b, Rrm1, Dusp1, Pclo, Plxdc2, Itpkb, Ell, Dgcr8, Dytn, Hip1r, Secisbp2, Ptch1,
Zfp385b, Ccdc200, Zpr1, Galnt18, Klf6, RT1-DMb, Adam19, Map2k7, Slc4a2, Sec16a, Tmc8, Slc25a13, Arhgef6, Ttc38, Acap1, Rbfox2, Prnd, Il13ra1, Ccnd3, Fabp3, Parp6, Ppp2r3b, Tnnc1, Klk11, Thbs1,
Wdr64, Zfp397, Mpp4, Muc16, Ticam1, Rrp1, Eml1, Rgs6, Zmynd11, Rgl1, Kmt5c, Eci1, Wtip, Gsk3b, Echdc3, Rragd, Catsperg, Lrba, Yme1l1, Kif18a, Tctn3, Mgmt, Hmgxb3, Lrrfip1, Tex35,
Paqr7, Abca5, Ppp1r16a, Xiap, Anapc13, Ccdc66, Cdr2l, Wdfy4, Ulk3, Slc35f2, Mcm2, Mctp1, Yipf2, Phrf1, Tox, Ppfia3, Fsip2, Arih2, Rps6ka2, G2e3, Flacc1, Clec11a, Tmem50a, Cbfb, Sin3b,
Avil, Thap3, Setd1a, Katnal1, Cilk1, Rims3, Morn2, Kat7, Usp22, Cd47, Baz2b, Anp32e, Eln, Lama2, Sirt6, Prrc2a, Ppp6r3, Map3k14, Kcnab3, Gstz1, Efcab5, Pard6b, Arhgap30, Ppm1f, Mrps31,
Nop53, Mpzl1, Yaf2, Pafah2, C1h19orf12, Psmd6, Loxl3, Lhfpl2, Csk, Foxr1, Slc36a1, Vldlr, Setdb1, Cfap70, Nmrk1, Zfp12, Pde8b, Katnip, Ect2, Inf2, Slc8a1, Copz1, Als2, Epb41l5, Fbln1,
Lmtk3, Mtfmt, Wdr81, Col13a1, Lpcat2, Setx, Tpte2, Capn7, Golga1, Gpnmb, Tbk1, Rrp1b, Cd36, Nlrp4, Larp1b, Fnip2, Rgs20, Prpf6, Spg11, Nelfb, Nos1ap, Npc1, Ptpn3, Gtf3c3, Pum3,
Lilrb4, Akap3, Fam76b, Tbc1d9b, Pimreg, Ghdc, Emilin1, Rnf212, Slc37a3, Dsg2, Spag9, Kif24, Fam53b, Ces2h, Myof, Adamts18, Zfp445, Btbd1, Nkiras2, Thsd4, C4h2orf42, Myh11, Tmem71, Prr12, Ednra,
Atp9b, Rpgrip1, Stk10, Erich4, Cog6, Plxnb3, Smarca4, Polr3e, Zfp638, Rbms3, Rnf10, Arfgap1, C2cd5, Zfp28, Mpped2, Inpp5k, Dcaf6, Melk, Clstn1, Anks1b, Nsd2, Rps6ka4, Iqcn, Tut4, Pde6b,
Aff1, Sppl2a, Nop56, Cadps2, Hdac1, Eno1, Slc48a1, Cacna2d1, Susd6, Adcy6, Macf1, Psd3, Utp11, Kifc1, Kctd17, B4galt5, Hook3, Cyb5r2, Cul1, Nxn, Chn1, Cnih3, Napb, Gnat2, Rab19,
Syt9, Entpd2, Il6st, Ampd2, Cyb5r1, Capzb, Nnmt, Zgrf1, Xrn2, Smarcc1, Lurap1l, Olfm1, Pstpip2, Psmd3, Rif1, Phkb, P3h3, Dpp4, Cpt1c, Rad51, Usp33, Dclk2, Hdgfl2, Dock10, Ube2c,
Lrrc27, Ahi1, Atic, Ccdc57, Kif21a, Nmu, Tiam1, Gtf2b, Dusp26, Pygb, Stxbp5, Satb2, Nvl, Vps72, Adcy9, Usp34, Psmc3ip, Eps8l1, Ramp1, Creb5, Sf3b1, Fam131c, Rfc1, Slc4a1ap, Apba2,
Eif4b, Cyb561, Max, Dhx57, Sarm1, Ctcfl1, Pyroxd1, Pik3r1, Sec22c, Mx1, Pisd, Il6r, Psme3, Trim35, Grin2d, Plod2, Antxr2, Arl2bp, Wdr18, Rufy3, Ppp1r12b, Myo1h, Epha2, Rrp12, Cerk,
Phb2, Dlg2, Alg9, Rabgap1l, Acsm2, Kntc1, Chd6, Flna, Actr8, Nle1, Tmem176b, Aftph, Zbtb47, Mast4, Thap7, Ep400, Ptprc, Il17re, Atad5, Slco2b1, Arglu1, Taf8, Sort1, Clec4f, Hivep3,
Micu3, Nsd3, Pkd1l2, Cand2, Sptlc2, Fads3, Ccnyl1, Myo1e, Alox15b, Tsr3, Pnkd, Tln1, Gen1, Slc27a6, Sla2, Zcchc14, Scaper, Nav3, Myo5a, Rpl38, Iah1, Uaca, Rgp1, Slc25a43, Sh3glb2,
Rcor2, Mtf2, Mapk8ip3, Slc34a2, Rfx6, Sptlc1, Trak2, Ttc27, Eif3l, Uso1, Lrp12, Plxnb2, Add3, Zfp263, Ccdc154, Ubald1, Psma5, Nectin4, Man2b1, Parva, Bag3, Lipa, Spns1, Phf3, Ncapd2,
Pcnx1, Hipk2, Lamc1, Dchs2, Asxl1, Sec24c, Ctif, Rbm7, Rfwd3, Tmco1, Itga9, Ilf2, Mak, Kdr, Nlrc5, Ciao3, Tmem131l, Niban3, Fancm, Dlgap2, Casp12, Tyw5, Plekha4, Sh3tc1, Nsa2,
Kif7, Ppp1r11, Ltv1, Znf709l, Capg, Prr14l, Shkbp1, Map4k2, Rexo1, Entrep2, Maco1, Ccdc106, Etnk2, Smad2, Fanci, Adamts13, Bicd2, Galntl6, Serinc5, Shpk, Paip1, Cbr4, C19h16orf46, Tmem255b, Mto1,
Stk4, Armcx4, Gprc5c, Septin11, Tesc, Pcnt, Celsr2, Cdca8, Sorcs1, Mms19, Pbxip1, Crk, Cdc42bpb, Pyroxd2, Adss2, Jrkl, Slc25a26, Pidd1, Ift43, Sparcl1, Taf2, Cenpe, Hgsnat, Rccd1, Sptbn1,
Fhip2b, Taf1b, Zcchc17, Nxf3, Mbtps2, Dnajc10, Stx1b, Pard6a, Bard1, Sqor, Rps19bp1, Micall1, Mrpl20, Nup37, Mrpl2, Cep295, Chd8, Lemd3, Prkar2a, Garin1b, Ctnna1, Cdc25b, Btf3l4, Prkaca, Efcab6,
Cpeb4, Pi4k2a, Cald1, Eml6, Ythdc1, Ints9, Heatr5a, Ccser1, Dnmt3l, Eif2ak4, Uri1, Tp63, Ero1b, Pald1, Arhgef7, Ccni, Nodal, Chrd, Rnf4, Ncbp1, Erich6, Fip1l1, Slc24a2, Wdr48, Gne,
Ctnnbip1, Ttll12, Wwp1, Naprt, Csgalnact2, Stx7, Npas2, Yju2, Slc26a5, Bin1, Dop1b, Epb41l4a, Tasor2, Zc3hav1l, Birc6, Ephb4, Spc24, Tmem201, Samd14, Dlg1, Epb41l4b, Zyx, Znf568l-ps1, Mog, Lef1,
Gfra2, Patj, Jhy, Tgfbrap1, Gas7, Cdadc1, Hs3st6, Ccdc78, Grep1, Zscan29-ps1, Ctdsp2, Pcyt2, Atp13a2, Clasrp, Wnt9a, Adcy10, Exo1, Zc3h18, Lrrk2, Plekha7, Myo7a, Sycp2l, Capn2, Unc13d, Exoc6,
Nmi, Atg9a, Itih5, Lats1, Ywhaz, Phtf2, Slc75a1, Armh4, Ddx27, Mmp11, Fam171a2, Pknox2, Pkd1l3, Ccnb1ip1, Ugp2, Mthfd1l, Ccdc62, Dmtf1, Smarcd2, Ints2, Ehbp1l1, Tbc1d17, Ncr3lg1, Pik3c2b, Zfc3h1,
Klhdc2, Nr4a3, Dgka, Dmxl1, Serpinf1, Ift52, Khdrbs3, Mboat2, Cep78, Cped1, Rpl18, Odad4, Arap3, Vps13c, Wbp1l, Kifap3, Tmem143, Ptk2, Tmem67, Mamdc4, Cul3, Mill1, Xrcc4, Celsr1, Hdc,
Naga, Brwd1, Tcf4, Tmem106c, Ccnb1, Aspscr1, Galnt17, Col23a1, Pdcd6, Tcf3, Capn9, Ryr3, Tes, Cnn1, Kdm2b, Scn2b, Hs3st4, Snx11, Chia, Rgs19, Cers6, Dock1, Rfc2, Aurkc, Strip2,
Man1b1, Pgr, Tnnt2, Rnf216, Rtca, Qsox1, Abca7, Lamb3, Pias2, Stoml1, C2cd2, Plekhg5, Arid4b, Cdk9, Mtbp, Meaf6, Dpp8, Uqcrc1, Ifi35, Zfp600, Oprm1, Arpc2, Spryd7, Wdfy2, Tasor

Disease: thymoma
A thymus cancer that derives from epithelial cells located in the thymus. The tumor cells in a thymoma look similar to the normal cells of the thymus, grow slowly, and rarely spread beyond the thymus.
Identifier: DOID:3275
Synonyms: thymomas
Parent terms: is a thymus cancer; is a Complex and Mixed Neoplasms
